microRNA set: binding of sperm to zona pellucida (GO:0007339)
Species: Homo sapiens
Database: miEAA, GO Annotations indirect mature

microRNAs (339):
hsa-miR-196a-5p hsa-miR-125a-3p hsa-miR-3612 hsa-miR-5088-3p hsa-miR-454-5p hsa-miR-548ar-5p hsa-miR-6787-5p hsa-miR-449b-5p hsa-miR-653-5p hsa-miR-6836-3p hsa-miR-4290 hsa-miR-5011-5p hsa-miR-569 hsa-miR-6749-3p hsa-miR-5092 hsa-miR-1262 hsa-miR-6809-5p hsa-miR-6790-3p hsa-miR-7-5p hsa-miR-449c-5p hsa-miR-92b-3p hsa-miR-1273h-5p hsa-miR-7847-3p hsa-miR-5009-5p hsa-miR-4687-5p
hsa-miR-1976 hsa-miR-2053 hsa-miR-892c-5p hsa-miR-1304-3p hsa-miR-4476 hsa-miR-34c-5p hsa-miR-760 hsa-miR-23b-3p hsa-miR-3157-5p hsa-miR-4797-5p hsa-miR-519e-5p hsa-miR-483-3p hsa-miR-4684-5p hsa-miR-764 hsa-miR-5690 hsa-miR-3667-3p hsa-miR-3689b-3p hsa-miR-6890-3p hsa-miR-548b-5p hsa-miR-7110-3p hsa-miR-3609 hsa-miR-548ae-5p hsa-miR-6506-5p hsa-miR-6771-3p hsa-miR-25-3p
hsa-miR-24-3p hsa-miR-6740-3p hsa-miR-4738-3p hsa-miR-122-5p hsa-miR-548y hsa-miR-6778-5p hsa-miR-92a-3p hsa-miR-4468 hsa-miR-4768-5p hsa-miR-3934-5p hsa-miR-6715b-3p hsa-miR-1908-5p hsa-miR-6499-3p hsa-miR-6165 hsa-miR-513a-5p hsa-miR-1827 hsa-miR-6836-5p hsa-miR-6791-3p hsa-miR-6785-5p hsa-miR-193b-5p hsa-miR-515-5p hsa-miR-4441 hsa-miR-6799-5p hsa-miR-27b-3p hsa-miR-6881-3p
hsa-miR-6829-3p hsa-miR-6754-5p hsa-miR-4514 hsa-miR-6764-5p hsa-miR-3192-5p hsa-miR-511-5p hsa-miR-548aq-5p hsa-miR-4772-3p hsa-miR-374c-3p hsa-miR-4534 hsa-miR-4443 hsa-miR-552-3p hsa-miR-6727-3p hsa-miR-34a-5p hsa-miR-548c-5p hsa-miR-3689a-3p hsa-miR-26b-5p hsa-miR-103a-2-5p hsa-miR-186-3p hsa-let-7b-5p hsa-miR-6893-3p hsa-miR-6516-5p hsa-miR-205-3p hsa-miR-4639-3p hsa-miR-200a-5p
hsa-miR-559 hsa-miR-873-5p hsa-miR-3929 hsa-miR-2355-3p hsa-miR-6809-3p hsa-miR-4252 hsa-miR-6848-3p hsa-miR-6752-3p hsa-miR-548i hsa-miR-219b-5p hsa-miR-510-3p hsa-miR-4284 hsa-miR-6798-5p hsa-miR-3127-5p hsa-miR-6876-5p hsa-miR-4787-5p hsa-miR-877-3p hsa-miR-889-3p hsa-miR-4728-3p hsa-miR-6776-5p hsa-miR-676-3p hsa-miR-935 hsa-miR-548bb-5p hsa-miR-7977 hsa-miR-27a-3p
hsa-miR-3134 hsa-miR-6830-3p hsa-miR-711 hsa-miR-3166 hsa-miR-4691-3p hsa-miR-6728-3p hsa-miR-1272 hsa-miR-382-3p hsa-miR-6873-3p hsa-miR-7107-5p hsa-miR-6805-5p hsa-miR-1244 hsa-miR-3909 hsa-miR-6772-3p hsa-miR-8058 hsa-miR-196b-5p hsa-let-7f-5p hsa-miR-1227-3p hsa-miR-3145-5p hsa-miR-4727-5p hsa-miR-6794-3p hsa-miR-548ak hsa-miR-3671 hsa-miR-6736-5p hsa-miR-3679-3p
hsa-miR-542-3p hsa-miR-433-3p hsa-miR-455-3p hsa-miR-508-5p hsa-miR-2355-5p hsa-miR-1273h-3p hsa-miR-1179 hsa-miR-615-3p hsa-miR-484 hsa-miR-5089-5p hsa-miR-1225-3p hsa-miR-548j-5p hsa-miR-4695-5p hsa-miR-1281 hsa-miR-129-1-3p hsa-miR-505-5p hsa-miR-4270 hsa-miR-1913 hsa-miR-1251-5p hsa-miR-6747-3p hsa-miR-3918 hsa-miR-1305 hsa-miR-5571-5p hsa-miR-548h-5p hsa-miR-30d-3p
hsa-miR-650 hsa-miR-548ay-5p hsa-miR-5001-3p hsa-miR-4512 hsa-miR-30a-3p hsa-miR-4279 hsa-miR-5197-5p hsa-miR-1245b-3p hsa-miR-6871-3p hsa-miR-5193 hsa-miR-335-5p hsa-miR-4771 hsa-miR-6843-3p hsa-miR-129-2-3p hsa-miR-324-3p hsa-miR-3925-3p hsa-miR-4268 hsa-miR-4703-3p hsa-miR-5683 hsa-miR-6883-5p hsa-miR-548d-5p hsa-miR-645 hsa-miR-4722-3p hsa-miR-6734-3p hsa-miR-335-3p
hsa-miR-4478 hsa-miR-204-3p hsa-miR-517-5p hsa-miR-151a-5p hsa-miR-4701-3p hsa-miR-548au-5p hsa-miR-548az-5p hsa-miR-4693-5p hsa-miR-3689c hsa-miR-6132 hsa-miR-663a hsa-miR-876-3p hsa-miR-498-5p hsa-miR-3622a-3p hsa-miR-4692 hsa-miR-665 hsa-miR-6069 hsa-miR-1301-3p hsa-miR-6802-3p hsa-miR-5197-3p hsa-miR-151b hsa-miR-6777-3p hsa-miR-6720-3p hsa-miR-6840-3p hsa-miR-1260b
hsa-miR-150-5p hsa-miR-149-3p hsa-miR-197-3p hsa-miR-18a-3p hsa-miR-6849-3p hsa-miR-200b-5p hsa-miR-548o-5p hsa-miR-585-5p hsa-miR-548ab hsa-miR-449a hsa-miR-627-3p hsa-miR-4481 hsa-miR-93-3p hsa-miR-6852-3p hsa-miR-323a-5p hsa-miR-148b-3p hsa-miR-7114-5p hsa-miR-6812-3p hsa-miR-622 hsa-miR-7113-3p hsa-miR-676-5p hsa-miR-6820-3p hsa-miR-499b-5p hsa-miR-548ah-5p hsa-miR-6738-3p
hsa-miR-15b-5p hsa-miR-3622b-3p hsa-miR-544a hsa-miR-8082 hsa-miR-6837-3p hsa-miR-1915-3p hsa-miR-412-3p hsa-miR-1277-5p hsa-miR-93-5p hsa-miR-6757-5p hsa-miR-3622b-5p hsa-miR-5682 hsa-miR-4646-5p hsa-miR-661 hsa-miR-324-5p hsa-miR-6779-3p hsa-miR-4313 hsa-miR-6780a-5p hsa-miR-6833-3p hsa-miR-6754-3p hsa-let-7a-5p hsa-miR-4293 hsa-miR-554 hsa-miR-6821-3p hsa-miR-6850-3p
hsa-miR-4728-5p hsa-miR-6793-3p hsa-miR-548a-5p hsa-miR-125b-5p hsa-miR-4312 hsa-miR-4726-3p hsa-let-7e-5p hsa-miR-32-5p hsa-miR-4524a-3p hsa-miR-548ad-5p hsa-miR-4448 hsa-miR-30b-3p hsa-miR-548t-5p hsa-miR-4795-3p hsa-miR-6783-5p hsa-miR-548am-5p hsa-miR-320a-3p hsa-miR-370-3p hsa-miR-6869-5p hsa-miR-30e-3p hsa-miR-548n hsa-miR-942-5p hsa-miR-640 hsa-miR-4745-5p hsa-miR-1322
hsa-miR-889-5p hsa-miR-1224-3p hsa-miR-16-5p hsa-miR-3663-5p hsa-miR-4763-3p hsa-miR-132-3p hsa-miR-6779-5p hsa-miR-6131 hsa-miR-892a hsa-miR-3615 hsa-miR-6807-5p hsa-miR-607 hsa-miR-211-3p hsa-miR-4485-5p hsa-miR-1234-3p hsa-miR-6515-3p hsa-miR-668-5p hsa-miR-5007-5p hsa-miR-548ap-5p hsa-miR-2682-5p hsa-miR-4494 hsa-miR-7106-5p hsa-miR-6861-5p hsa-miR-619-5p hsa-miR-4318
hsa-miR-1470 hsa-miR-493-3p hsa-miR-1233-5p hsa-miR-155-5p hsa-miR-548as-5p hsa-miR-34b-5p hsa-miR-378a-5p hsa-miR-4314 hsa-miR-3937 hsa-miR-1207-5p hsa-miR-3164 hsa-miR-548w hsa-miR-6845-3p hsa-miR-329-5p
